Disease: mucosal melanoma
Species: Homo sapiens
Database: DisGeNET, all sources
UMLS: C3898222
Class: Neoplastic Process

Score 0.3 or more (1):
- KIT (KIT proto-oncogene, receptor tyrosine kinase)

Score below 0.1, mostly text-mined (23):
BRAF NRAS SF3B1 GNAQ TP53 ADCY1 CDKN2A CTLA4 DCC GNA11 PTEN TERT TSC1 BAP1 HPSE EML4 CD274 MAGEC2 MIRLET7B MIRLET7C MIR23A MIR4633 H3P10
